GO term: somatotropin secreting cell differentiation
Species: Homo sapiens
Database: Gene Ontology annotations
Description: The process in which a relatively unspecialized cell acquires specialized structural and/or functional features of a somatotropin secreting cell. A somatotropin secreting cell is an acidophilic cell of the anterior pituitary that produces growth hormone, somatotropin.
Identifier: GO:0060126
Synonyms: growth hormone secreting cell differentiation; somatotrophin secreting cell differentiation
Parent terms: is a cell differentiation; part of adenohypophysis development
Aspect: biological process
Evidence codes: TAS traceable author statement

Genes annotated directly (1):
- PITX2 (paired like homeodomain 2): involved in, TAS PMID:10372733
